# GOCC_CENTRIOLAR_SUBDISTAL_APPENDAGE

Organism: Mus musculus
Source: MSigDB 2026.2.Mm, GO cellular component

centriolar subdistal appendage

Members (7):
Ccdc120 Ccdc61 Ccdc68 Cep128 Cntrl Dctn1 Kif2a

Exact source: GO:0120103
